Organism: Homo sapiens
Source: Alliance of Genome Resources disease annotations
Evidence codes: IAGP association of genotype and phenotype

Associated genes (1):
- DUOX2 (dual oxidase 2): implicated, IAGP

Disease: thyroid dyshormonogenesis 6
A familial thyroid dyshormonogenesis that has material basis in homozygous or compound heterozygous mutation in DUOX2 on chromosome 15q21.1.
Identifier: DOID:0112189
Synonyms: congenital hypothyroidism due to dyshormonogenesis 6; DUOX2-RELATED CONDITION; DUOX2-RELATED DISORDERS; genetic defect in thyroid hormonogenesis 6; TDH6
Parent terms: is a autosomal recessive disease; is a familial thyroid dyshormonogenesis
